# AKT2-related familial partial lipodystrophy ORPHA:79085

Organism: Homo sapiens
Source: Enrichr library Orphanet Augmented 2021
Set type: genes associated with a disease
Resource: http://www.orphadata.org/

Genes (101):
ACAP3, AKT2, ANAPC2, ANKRD52, ANO8, AXIN1, BAG6, BCL9L, BRF1, BTBD2, CACTIN, CAPN15, CARM1, CC2D1A, CENPB, CIC, CLASRP, CLUH, CNOT3, D2HGDH, DAZAP1, DOT1L, DVL1, EME2, EPN1,
ERF, FASN, FBRSL1, FBXL19, FZR1, GATD1, GIGYF1, HSF1, INO80E, INPPL1, INTS1, KDM4B, KDM5C, KHSRP, KMT2B, KMT2D, KMT5C, LENG8, LSM14B, MAMDC4, MAP2K7, MAP3K10, MBD3, MLLT1, MNT,
MTA1, NACC1, NCOR2, PELP1, PHRF1, PIDD1, PKD1, PKD1P1, PNPLA2, PPP1R12C, PPP1R37, PRR12, PRRC2A, RABL6, REXO1, RFX1, SAMD4B, SBF1, SCAF1, SCRIB, SETD1A, SH2B1, SH3GLB2, SIN3B, SLC2A4RG,
SNAPC4, SNRNP70, SPPL2B, SREBF1, STK11, SYMPK, TMEM259, TNK2, TNRC18, TRIM41, TSC2, U2AF2, ULK1, UPF1, USF2, VARS2, WDTC1, WIZ, ZC3H7B, ZDHHC8, ZNF316, ZNF512B, ZNF598, ZNF628, ZNF687,
ZNF865
